# superoxide metabolic process

Organism: Macaca mulatta
Source: Gene Ontology annotations
Aspect: biological process
Evidence codes: IBA biological aspect of ancestor; IEA electronic annotation; ISS sequence or structural similarity

The chemical reactions and pathways involving superoxide, the superoxide anion O2- (superoxide free radical), or any compound containing this species.

Genes annotated directly (2):
- CYB5R4 (cytochrome b5 reductase 4): involved in, IEA; IBA
- SOD1 (superoxide dismutase 1): involved in, IEA; ISS

Genes annotated directly: involved in, IEA (11):
- CCS (copper chaperone for superoxide dismutase)
- CYBA (cytochrome b-245 alpha chain)
- CYBB (cytochrome b-245 beta chain)
- NOX4 (NADPH oxidase 4)
- NOXA1 (NADPH oxidase activator 1)
- NRROS (negative regulator of reactive oxygen species)
- SH3PXD2A (SH3 and PX domains 2A)
- SH3PXD2B (SH3 and PX domains 2B)
- SLC1A1 (solute carrier family 1 member 1)
- SOD2 (superoxide dismutase 2)
- SOD3 (superoxide dismutase 3)

Further genes annotated to more specific terms (22):
- A0A5F8AKU6
- APOA4 (apolipoprotein A4)
- CYGB (cytoglobin)
- DUOX1 (dual oxidase 1)
- DUOX2 (dual oxidase 2)
- MB (myoglobin)
- MT3 (metallothionein 3)
- NCF1 (neutrophil cytosolic factor 1)
- NCF2 (neutrophil cytosolic factor 2)
- NCF4 (neutrophil cytosolic factor 4)
- NOS3 (nitric oxide synthase 3)
- NOX1 (NADPH oxidase 1)
- NOX3 (NADPH oxidase 3)
- NOX5 (NADPH oxidase 5)
- NOXO1 (NADPH oxidase organizer 1)
- NQO1 (NAD(P)H quinone dehydrogenase 1)
- PARK7 (Parkinsonism associated deglycase)
- PRDX1 (peroxiredoxin 1)
- PRDX2 (peroxiredoxin 2)
- PRG3 (proteoglycan 3, pro eosinophil major basic protein 2)
- RAC2 (Rac family small GTPase 2)
- TAFA4 (TAFA chemokine like family member 4)

Identifier: GO:0006801
Synonyms: oxygen free radical metabolic process; oxygen free radical metabolism; superoxide free radical metabolic process; superoxide free radical metabolism; superoxide metabolism
Parent terms: is a reactive oxygen species metabolic process
Child terms with annotated genes: removal of superoxide radicals (14); superoxide anion generation (18)
